# ARECOLINE

Organism: Homo sapiens
Source: Probes & Drugs

Targets (21):
- CHRM1 (cholinergic receptor muscarinic 1): agonist, inhibitor, partial agonist; biochemical pActivity 5.7; cellular pActivity 6.1
- CHRNA6 (cholinergic receptor nicotinic alpha 6 subunit): biochemical pActivity 6.65
- CHRNA5 (cholinergic receptor nicotinic alpha 5 subunit): biochemical pActivity 6.65
- CHRM4 (cholinergic receptor muscarinic 4): biochemical pActivity 7.14
- CHRNB4 (cholinergic receptor nicotinic beta 4 subunit): biochemical pActivity 6.65
- CHRM3 (cholinergic receptor muscarinic 3): agonist; biochemical pActivity 5.4; cellular pActivity 4.74
- CHRM5 (cholinergic receptor muscarinic 5): biochemical pActivity 7.14
- CHRNA3 (cholinergic receptor nicotinic alpha 3 subunit): biochemical pActivity 6.65
- BLM (BLM RecQ like helicase): biochemical pActivity 5.95
- CHRNA2 (cholinergic receptor nicotinic alpha 2 subunit): biochemical pActivity 6.65
- CHRNB3 (cholinergic receptor nicotinic beta 3 subunit): biochemical pActivity 6.65
- CHRNA4 (cholinergic receptor nicotinic alpha 4 subunit): biochemical pActivity 6.57
- CHRNB2 (cholinergic receptor nicotinic beta 2 subunit): biochemical pActivity 6.57
- CHRNA10 (cholinergic receptor nicotinic alpha 10 subunit): biochemical pActivity 6.65
- CHRM2 (cholinergic receptor muscarinic 2): biochemical pActivity 7.14
- CACNA1C (calcium voltage-gated channel subunit alpha1 C): cellular pActivity 4.47
- CHRNA7 (cholinergic receptor nicotinic alpha 7 subunit): biochemical pActivity 6.65
- THRB (thyroid hormone receptor beta): biochemical pActivity 7.45
- CHRNA9 (cholinergic receptor nicotinic alpha 9 subunit): biochemical pActivity 6.65
- LMNA (lamin A/C): biochemical pActivity 6.0
- MCOLN3 (mucolipin TRP cation channel 3): cellular pActivity 5.65
